Organism: Mus musculus
Source: Rat Genome Database disease ontology annotations
Evidence codes: IAGP association of genotype and phenotype; ISO sequence orthology

Genes annotated directly (2):
- Apob (apolipoprotein B): IAGP from MouseDO
- Angptl3 (angiopoietin-like 3): ISO from CTD; ISO from OMIM

Disease: familial hypobetalipoproteinemia 2
A hypobetalipoproteinemia that has material basis in homozygous or compound heterozygous mutation in the ANGPTL3 gene on chromosome 1p31.
Identifier: DOID:0111061
Synonyms: ANGPTL3-RELATED CONDITION; Fhbl2; Hypobetalipoproteinemia, familial, 2; HYPOLIPIDEMIA, FAMILIAL, COMBINED
Parent terms: is a hypobetalipoproteinemia
